Organism: Homo sapiens
Source: Harmonizome dataset HMDB Metabolites of Enzymes
Set type: metabolite
Association: protein-metabolite associations by manual literature curation
Measurement: association by literature curation

Genes (30):
- PLIN4 (perilipin 4)
- GPAT3 (glycerol-3-phosphate acyltransferase 3)
- P4HB (prolyl 4-hydroxylase subunit beta)
- LIPE (lipase E, hormone sensitive type)
- PNPLA2 (patatin like domain 2, triacylglycerol lipase)
- PNLIP (pancreatic lipase)
- MOGAT2 (monoacylglycerol O-acyltransferase 2)
- MOGAT3 (monoacylglycerol O-acyltransferase 3)
- DGAT1 (diacylglycerol O-acyltransferase 1)
- MTTP (microsomal triglyceride transfer protein)
- CPT1B (carnitine palmitoyltransferase 1B)
- APOC2 (apolipoprotein C2)
- CPT1A (carnitine palmitoyltransferase 1A)
- LPL (lipoprotein lipase)
- MGLL (monoglyceride lipase)
- PNLIPRP3 (pancreatic lipase related protein 3)
- PNLIPRP1 (pancreatic lipase related protein 1)
- LIPA (lipase A, lysosomal acid type)
- PNPLA4 (patatin like domain 4, phospholipase and triacylglycerol lipase)
- CES1 (carboxylesterase 1)
- PNLIPRP2 (pancreatic lipase related protein 2 (gene/pseudogene))
- DGAT2 (diacylglycerol O-acyltransferase 2)
- LIPF (lipase F, gastric type)
- PLB1 (phospholipase B1)
- CPT2 (carnitine palmitoyltransferase 2)
- LIPC (lipase C, hepatic type)
- LIPG (lipase G, endothelial type)
- CEL (carboxyl ester lipase)
- PNPLA3 (patatin like domain 3, 1-acylglycerol-3-phosphate O-acyltransferase)
- MOGAT1 (monoacylglycerol O-acyltransferase 1)

Gene list: TG(16:1(9Z)/20:4(5Z,8Z,11Z,14Z)/20:4(5Z,8Z,11Z,14Z))[iso3]
Link: http://www.hmdb.ca/metabolites/HMDB05448
